Organism: Canis lupus familiaris
Source: Gene Ontology annotations
Aspect: cellular component
Evidence codes: IEA electronic annotation

Genes annotated directly: part of, IEA (5):
PRKCB, SPTB, SPTBN1, SPTBN2, SPTA1

GO term: spectrin
Membrane associated dimeric protein (240 and 220 kDa) of erythrocytes. Forms a complex with ankyrin, actin and probably other components of the membrane cytoskeleton, so that there is a mesh of proteins underlying the plasma membrane, potentially restricting the lateral mobility of integral proteins.
Identifier: GO:0008091
Parent terms: is a protein-containing complex; part of cortical actin cytoskeleton
